Kinase: PRKCZ (protein kinase C zeta)
Species: Homo sapiens
Database: KEA3, prePPI library
Content: binding partners predicted by PrePPI

Interacting proteins (1411):
AAAS, AAK1, ABHD5, ABI1, ABI2, ABI3, ABL1, ABL2, ACAP1, ACAP2, ACER2, ACSL6, ACTC1, ACTN1, ACVR1, ACVR1B, ACVR1C, ACVR2A, ACVR2B, ACVRL1, ADAMTS13, ADAP1, ADCY1, ADCY5, ADCY8,
ADD1, ADD2, ADIPOQ, ADIPOR2, ADNP, ADORA1, ADORA2A, ADRA2A, ADRA2B, ADRA2C, ADRB2, AFAP1, AGAP1, AGAP11, AGAP3, AGAP4, AGAP7P, AGFG2, AGT, AHSG, AIFM3, AJUBA, AKAP1, AKT1, AKT2,
AKT3, AKTIP, ALB, ALDOC, ALK, AMHR2, AMPH, ANAPC4, ANG, ANGPTL3, ANK3, ANTXR1, AP3S1, APBA1, APBA3, APC, APLP1, APOA1, APP, APPL1, AQP2, ARAF, ARAP1, ARF6, ARHGAP6,
ARHGEF18, ARPC1B, ARPP19, ARRB1, ARRB2, ASAP1, ATG16L1, ATG5, ATM, ATP1A2, ATP1B1, ATP2C1, ATXN1, AURKA, AURKB, AURKC, AVIL, AVP, AXIN1, AXL, AZU1, BAG3, BAG5, BAIAP2, BAP1,
BARD1, BCAR1, BCL10, BCL2, BCL3, BCL6, BCOR, BDKRB1, BDKRB2, BDNF, BEST2, BIRC2, BIRC3, BIRC5, BIRC7, BMP4, BMP7, BMPR1A, BMPR1B, BMPR2, BMS1, BRAF, BRCA1, BRSK1, BRSK2,
BSN, BTK, BTRC, BUB1, BUB1B, C1QBP, C1QTNF2, CACNA1A, CACNA1B, CACNG2, CADM1, CALB1, CALR, CAMK1, CAMK1D, CAMK1G, CAMK2A, CAMK2B, CAMK2D, CAMK2G, CAMK4, CAMKK1, CAMKK2, CAMKV, CAMSAP3,
CAND1, CAPG, CAPN1, CAPN10, CAPZA1, CAPZA2, CAPZA3, CAPZB, CARTPT, CASP1, CASP3, CASP6, CASP7, CASP8, CASP9, CAV1, CBL, CBLL1, CCDC80, CCDC88A, CCK, CCKAR, CCKBR, CCL2, CCL24,
CCNA1, CCNA2, CCNB1, CCND1, CCND2, CCND3, CCNE1, CCNF, CCNG1, CCNY, CD28, CD36, CD4, CD44, CD6, CD74, CD8A, CDC27, CDC34, CDC37, CDC42, CDC42BPA, CDC42BPB, CDC42BPG, CDC42EP2,
CDC42EP5, CDC7, CDH1, CDH13, CDH2, CDK1, CDK10, CDK11A, CDK11B, CDK13, CDK14, CDK15, CDK16, CDK17, CDK18, CDK2, CDK20, CDK3, CDK4, CDK5, CDK5R1, CDK5R2, CDK6, CDK7, CDK8,
CDK9, CDKL1, CDKL2, CDKL4, CDKN1A, CDKN1B, CDKN1C, CDKN2A, CDKN2B, CDKN2C, CDKN2D, CELSR1, CELSR2, CETN2, CFL1, CFTR, CHAT, CHEK1, CHRFAM7A, CHRNA3, CHRNA4, CHRNA6, CHRNA7, CHRNB2, CHST10,
CHUK, CILK1, CIT, CKAP4, CLCF1, CLK1, CLK2, CLK3, CLK4, CLN3, CLNK, CLTCL1, CLU, CNKSR1, CNKSR3, CNR1, CNTF, COBL, COL1A1, COL26A1, COMT, COPB1, COQ8A, CPNE6, CREBBP,
CRH, CRHBP, CRIPTO, CRIPTO3, CRK, CRTAM, CRYAB, CSF1, CSF1R, CSK, CSNK1A1, CSNK1A1L, CSNK1D, CSNK1E, CSNK1G1, CSNK1G2, CSNK1G3, CSNK2A1, CSNK2A2, CSNK2A3, CSNK2B, CST3, CSTA, CSTB, CTNNA2,
CTNNB1, CTNND2, CUL1, CUL3, CX3CL1, CXCR4, CYP7B1, CYTH1, CYTH3, DAB1, DAPK1, DAPK2, DAPK3, DBH, DBN1, DBNL, DCLK1, DCLK2, DCLK3, DCTN2, DDR1, DDR2, DENND5A, DFFA, DGKD,
DGKH, DGKQ, DGKZ, DIPK1B, DLG4, DMP1, DMPK, DMTN, DNAH12, DNAJA3, DOCK2, DOCK7, DRD1, DRD2, DRD4, DSCAM, DSTYK, DTNBP1, DUSP1, DUSP16, DUSP22, DUSP3, DUSP7, DUSP8, DUSP9,
DVL1, DVL2, DVL3, DYNC1H1, DYNC1I1, DYNC1I2, DYNLL1, DYRK1A, DYRK1B, DYRK4, ECM2, ECT2, EDIL3, EDN1, EGFR, EIF2AK1, EIF2AK2, EIF2AK3, EIF2AK4, EIF4A3, EIF4EBP1, EIF4EBP2, EMD, EMILIN1, EML4,
ENG, ENPP1, EP300, EPB41, EPB41L1, EPB41L5, EPHA1, EPHA10, EPHA2, EPHA3, EPHA4, EPHA5, EPHA6, EPHA7, EPHA8, EPHB1, EPHB2, EPHB3, EPHB4, EPHB6, EPS8, ERBB2, ERBB3, ERBB4, ERN1,
ERN2, ERRFI1, ESPN, ESR1, ESR2, EXOC4, EZR, F10, F11R, F2, F2RL3, F7, FADD, FAF1, FBXW7, FCER1A, FEM1A, FER, FERMT3, FES, FEZ1, FEZ2, FGF10, FGF19, FGF21,
FGF7, FGFR1, FGFR2, FGFR3, FGFR4, FICD, FKBP1A, FKBP1B, FKBP4, FLNA, FLT1, FLT4, FN1, FOS, FOXA2, FOXC2, FOXF1, FOXO1, FOXO4, FOXP3, FRMPD4, FRS2, FYN, FZD9, FZR1,
G6PC1, GAB1, GAB2, GABARAP, GABARAPL2, GABRA5, GABRA6, GAK, GALNT1, GALNT3, GALR3, GATA4, GCHFR, GCLC, GCLM, GHRHR, GHRL, GHSR, GIP, GIPC1, GIT1, GIT2, GJD2, GLI3, GLP1R,
GLRA1, GLRB, GLRX3, GMIP, GNA11, GNA13, GNA15, GNAI2, GNAI3, GNAL, GNAO1, GNAQ, GNAS, GNAT1, GNAZ, GNB1, GNB2, GNB4, GNG13, GPIHBP1, GPR55, GPR65, GRAP, GRB10, GRB14,
GRB2, GRB7, GRIA1, GRIA4, GRID2, GRIK2, GRIN1, GRIN2A, GRIN2B, GRIN2C, GRIN2D, GRIN3A, GRK1, GRK2, GRK3, GRK4, GRK5, GRK6, GRK7, GRM3, GRM4, GRM5, GRPR, GSK3A, GSK3B,
GSN, GUCY2C, GUCY2D, GUCY2F, H1-1, H1-5, HABP4, HAP1, HCLS1, HCRT, HCRTR2, HDAC1, HDAC2, HDAC3, HDAC5, HDAC6, HDAC9, HERPUD1, HGS, HIP1, HIPK1, HIPK2, HIPK3, HIPK4, HMGB1,
HMGB2, HNF4A, HOMER1, HOXA7, HR, HRAS, HRH3, HSD17B12, HSP90AA1, HSP90AB1, HSPA4, HSPA5, HSPD1, HTR2A, HTT, IBTK, IDE, IFI6, IFNG, IGBP1, IGF1R, IGF2, IGFBP1, IGFBP3, IGFBP5,
IKBKB, IKBKE, IKBKG, IL11, IL12B, IL13, IL1B, IL2, IL31RA, IL4R, IL6, IL6R, ILK, INHA, INHBA, INPP5D, INPP5J, INPP5K, INPPL1, INS, INSR, INSRR, IRAK1, IRAK2, IRAK3,
IRS1, IRS2, IRS4, ITCH, ITGA2, ITGA5, ITGA8, ITGB1, ITGB1BP1, ITGB2, ITGB3, ITLN1, ITM2C, ITPR3, JAK1, JAK2, JAK3, JAKMIP1, JPH3, JUN, JUP, KALRN, KANK1, KAT2B, KATNB1,
KCNA2, KCNAB2, KCND2, KCNH2, KCNH6, KCNH7, KCNQ1, KDM4B, KDR, KIF19, KIF1A, KIF1B, KIF23, KIF2A, KIF3B, KIF3C, KIF4A, KIF5B, KISS1R, KIT, KLC2, KLF15, KLK8, KRAS, KRT10,
KSR1, KSR2, L1CAM, LAMTOR5, LATS1, LATS2, LCK, LCP2, LGALS1, LGI1, LHX1, LHX4, LHX5, LHX8, LIF, LIMK1, LIMK2, LLGL1, LLGL2, LMTK1, LMTK2, LNX1, LRPPRC, LRRK1, LRRK2,
LTK, LYN, LYPD3, MADD, MAG, MAK, MAP1LC3A, MAP1LC3B, MAP1LC3C, MAP1S, MAP2K1, MAP2K2, MAP2K3, MAP2K5, MAP2K6, MAP2K7, MAP3K1, MAP3K10, MAP3K11, MAP3K12, MAP3K13, MAP3K14, MAP3K19, MAP3K2, MAP3K20,
MAP3K21, MAP3K3, MAP3K4, MAP3K5, MAP3K6, MAP3K7, MAP3K9, MAP4K1, MAP4K2, MAP4K3, MAP4K4, MAP4K5, MAP7, MAPK1, MAPK10, MAPK11, MAPK12, MAPK13, MAPK14, MAPK15, MAPK3, MAPK4, MAPK6, MAPK7, MAPK8,
MAPK8IP1, MAPK8IP2, MAPK8IP3, MAPK9, MAPKAPK3, MAPKAPK5, MAPRE1, MAPT, MARCKS, MARK1, MARK2, MARK3, MARK4, MAS1, MASP1, MAST1, MAST2, MAST3, MAST4, MASTL, MATK, MAX, MBP, MDM2, MDM4,
MELK, MEN1, MET, MIB2, MIF, MINK1, MKNK1, MKNK2, MLLT1, MLXIPL, MMP14, MMS19, MORC3, MOS, MRE11, MSH2, MSH6, MSN, MTOR, MUC4, MUSK, MYBPC3, MYC, MYF5, MYH10,
MYH2, MYH3, MYH4, MYH6, MYH7, MYH9, MYL1, MYL6, MYL6B, MYL7, MYLK, MYLK2, MYLK3, MYO1E, MYO3B, MYO5A, MYO5B, MYO6, MYO7A, MYO9B, MYRF, NACC1, NACC2, NBR1, NCF1,
NCK1, NCK2, NCOA3, NCOR1, NDE1, NDEL1, NDFIP2, NDNF, NEBL, NECTIN1, NEDD4L, NEFH, NEFL, NEFM, NEIL1, NEK1, NEK10, NEK11, NEK2, NEK3, NEK4, NEK5, NEK6, NEK8, NEK9,
NETO1, NF1, NF2, NFASC, NFATC2, NFKB1, NFKBIA, NFKBIB, NFKBID, NFKBIE, NFKBIL1, NGF, NHERF1, NIBAN1, NID1, NIM1K, NKX2-5, NLGN1, NLGN3, NLK, NLRP12, NMT2, NMU, NOTCH1, NPM1,
NPR1, NPTN, NR1H2, NR4A1, NRAS, NRBP1, NRBP2, NRG1, NRK, NTF4, NTRK1, NTRK2, NTRK3, NUAK1, NUAK2, NUCLEOLIN, NUDC, NUMB, NUMBL, OGA, OGT, ONECUT1, ONECUT2, OPA1, OPRD1,
OPRM1, OSM, OXSR1, OXT, P2RX2, P2RX6, P2RX7, P2RY4, PACSIN1, PACSIN3, PAFAH1B1, PAK1, PAK2, PAK3, PAK4, PAK5, PAK6, PARD3, PARD6A, PARD6B, PARD6G, PARK7, PARP1, PARVA, PAWR,
PCBD1, PCBD2, PCSK6, PDE1B, PDE5A, PDGFB, PDGFRA, PDGFRB, PDLIM7, PDPK1, PDPK2P, PDSS1, PEA15, PEAK1, PEBP1, PEX14, PEX5, PHIP, PHKG1, PHKG2, PHLDA3, PI4KA, PIAS4, PICK1, PIK3CB,
PIK3CG, PIK3R1, PIK3R2, PIK3R3, PIK3R4, PIM1, PIM2, PIM3, PIN1, PINK1, PKDCC, PKIA, PKIG, PKM, PKMYT1, PKN1, PKN2, PKN3, PLA2G1B, PLCB1, PLCB2, PLCG2, PLD1, PLD2, PLEK,
PLEKHA2, PLEKHA7, PLG, PLK1, PLK2, PLK3, PLK4, PLK5, PLLP, PLPP3, PNCK, POM121, POMK, PPARD, PPARG, PPARGC1A, PPARGC1B, PPBP, PPFIA1, PPFIA2, PPFIA3, PPP1R12B, PPP1R13B, PPP1R14A, PPP1R16A,
PPP1R2, PPP1R27, PPP2CA, PPP2R1A, PPP3CA, PPP5C, PRAG1, PRG2, PRKAA1, PRKAA2, PRKAB1, PRKACA, PRKACB, PRKACG, PRKAG1, PRKAG2, PRKAR1A, PRKAR1B, PRKAR2A, PRKAR2B, PRKCA, PRKCB, PRKCD, PRKCE, PRKCG,
PRKCH, PRKCI, PRKCQ, PRKCZ, PRKD1, PRKD2, PRKD3, PRKDC, PRKG1, PRKG2, PRKN, PRKRIP1, PRKX, PRKY, PRLR, PROC, PRSS8, PRX, PSEN1, PSEN2, PSKH1, PSKH2, PSMD1, PSMD10, PSMD2,
PSMD3, PSMD4, PSME1, PSME3, PTEN, PTK2, PTK2B, PTK6, PTN, PTPA, PTPN1, PTPN11, PTPN2, PTPN3, PTPRA, PTPRE, PTPRF, PTPRK, PTPRN, PXK, PYDC1, RAB11FIP4, RAB29, RAB3A, RAB5A,
RAC1, RAC2, RAC3, RAD23B, RAD51, RAF1, RAG1, RALA, RALB, RALGDS, RAPGEF3, RAPH1, RARA, RASA1, RASGRF1, RASGRP4, RASSF1, RB1CC1, RBCK1, RBPMS, RCC1, RDX, RELA, RELL2, RELN,
RET, RGS14, RHOA, RHOC, RHOF, RHOG, RHOQ, RHOT1, RHOT2, RHOU, RIC8A, RICTOR, RIOK3, RIPK1, RIPK2, RIPK3, RND1, RNF10, RNF4, RNF5, ROCK1, ROCK2, ROR1, ROR2, ROS1,
RPE65, RPH3AL, RPS3, RPS6KA1, RPS6KA2, RPS6KA3, RPS6KA4, RPS6KA5, RPS6KA6, RPS6KB1, RPS6KB2, RPS6KC1, RPS6KL1, RPTOR, RRM1, RSF1, RSKR, RTKN, RXRA, S100A9, SBK1, SBK2, SCAMP5, SCAP, SCIN,
SCN2B, SCUBE1, SCUBE3, SCYL1, SCYL2, SDC4, SEMA3F, SEPTIN11, SEPTIN7, SEPTIN9, SF3A1, SFN, SGK1, SGK2, SGK3, SH2B2, SHC1, SHC3, SHH, SHROOM2, SIK1, SIK2, SIK3, SIN3A, SIPA1L1,
SIRT1, SKI, SKIL, SLA2, SLC1A3, SLC24A2, SLC2A4, SLC2A8, SLC35C1, SLC35D2, SLC37A1, SLC39A1, SLC45A1, SLC6A1, SLIT2, SMAD3, SMAD4, SMAD6, SMAD7, SMARCAD1, SMARCB1, SMARCC1, SMARCD1, SMARCD2, SMARCD3,
SMC3, SMG1, SMG5, SMPD3, SMURF1, SNAP25, SNAP91, SNCA, SNCAIP, SNCG, SNRK, SNX27, SOCS1, SOCS2, SOCS3, SOCS5, SOCS7, SORBS1, SORBS3, SOX2, SP1, SPEG, SPOCK3, SPP1, SPRY2,
SPTA1, SPTAN1, SPTB, SPTBN1, SPTBN2, SPTBN4, SPTBN5, SQSTM1, SRC, SRF, SRMS, SRP9, SRPK1, SRPK2, STAT1, STAT3, STAT5A, STAT5B, STAT6, STK11, STK16, STK24, STK25, STK26, STK3,
STK31, STK32A, STK32B, STK32C, STK33, STK35, STK36, STK38, STK38L, STK39, STK4, STK40, STKLD1, STMN2, STMN3, STRADA, STRADB, STUB1, STX3, STXBP3, STXBP4, STYK1, SUMO1, SYK, SYN1,
SYT1, TAB1, TAC1, TACR1, TAF1, TAFAZZIN, TAOK1, TAOK2, TAOK3, TARBP2, TBC1D31, TBCE, TBCK, TCF3, TCF7L2, TEC, TECTA, TEK, TEKT4, TERF1, TERF2, TESK1, TESK2, TEX14, TFF1,
TFG, TGFB1, TGFBR1, TGFBR2, TH, THBS1, THRA, TIAM1, TIE1, TLK1, TLK2, TLR4, TLR9, TLX2, TMOD2, TMSB4X, TMSB4Y, TNF, TNFRSF1A, TNFSF11, TNIK, TNK1, TNK2, TNKS, TNNC1,
TNNI3K, TNNT2, TNRC6A, TNS3, TONSL, TP53, TP73, TPM1, TPPP, TRAF2, TRAF4, TRAF5, TRAF6, TRIB1, TRIB2, TRIB3, TRIM28, TRIM41, TRIM54, TRIO, TRIOBP, TRPV4, TRPV5, TSC1, TSC2,
TSSK1B, TSSK2, TSSK3, TSSK4, TSSK6, TTBK1, TTBK2, TTK, TUBB2B, TUBB4A, TUBB4B, TYK2, UACA, UBD, UBE2B, UBE2C, UBE2D1, UBE2D3, UBE2E1, UBE2E2, UBE2E3, UBE2I, UBE2L3, UBE2V1, UBQLN1,
UBXN1, UCHL1, UCN, UHMK1, ULK1, ULK2, ULK3, ULK4, UNC119, UNC13C, UNC13D, UQCRH, USF1, USP2, USP39, USP4, USP44, USP46, USP5, UTP14A, UTRN, UXT, VAV1, VAV2, VAV3,
VCAM1, VCP, VDAC1, VHL, VIL1, VILL, VLDLR, VMA22, VRK1, VRK3, VSX2, VTN, VWC2, WAS, WASF2, WIPF1, WNK2, WNK3, WNT1, WNT10A, WNT5A, WWC1, WWP2, YES1, YWHAB,
YWHAE, YWHAG, YWHAH, YWHAQ, YWHAZ, ZAP70, ZDHHC13, ZDHHC17, ZER1, ZFYVE9, ZNF71
